Organism: Xenopus tropicalis
Source: Gene Ontology annotations
Aspect: molecular function
Evidence codes: IBA biological aspect of ancestor

Genes annotated directly (1):
- dusp19: enables, IBA

GO term: JUN kinase phosphatase activity
Catalysis of the reaction: JUN kinase serine/threonine/tyrosine phosphate + H2O = JUN kinase serine/threonine/tyrosine + phosphate.
Identifier: GO:0008579
Parent terms: is a protein tyrosine/serine/threonine phosphatase activity
